embryonic skeletal system morphogenesis
Homo sapiens, Harmonizome dataset GO Biological Process Annotations 2023

The process in which the anatomical structures of the skeleton are generated and organized during the embryonic phase. (Gene Ontology, GO_0048704)

Link: http://amigo.geneontology.org/amigo/term/GO_0048704
Set type: biological process
Association: gene-biological process associations from curated gene annotations
Measurement: association by literature curation

Genes (31):
ALX1, COL2A1, DSCAML1, DYNC2I1, EIF4A3, FGFR2, FUZ, HOXA3, HOXA4, HOXA9, HOXB3, HOXB4, HOXB9, HOXC4, HOXC9, HOXD3, HOXD4, HOXD9, IRX5, MEGF8, NOG, OSR2, OXSR1, PDGFRA, SIX1,
SOX11, TBX1, TFAP2A, TGFBR1, TGFBR2, TWIST1
